Organism: Homo sapiens
Source: Harmonizome dataset DisGeNET Gene-Disease Associations
Set type: disease
Association: gene-disease associations curated from genetic association studies
Measurement: genetic association by data aggregation from genome-wide association and other genetic association studies

Genes (8):
ZFP37, TXNL4A, EIF4A3, POLR1A, DHODH, NBAS, SF3B4, SNRPB

Gene list: Acrofacial Dysostosis
Link: https://www.disgenet.org/browser/0/1/0/C1332140
